# Appendicitis

Organism: Homo sapiens
Source: Harmonizome dataset ClinVar Gene-Phenotype Associations 2025
Set type: phenotype
Association: gene-phenotype associations by crowd-sourced curation
Measurement: genetic association by literature curation

A gastrointestinal system infectious disease that involves inflammation and infection of the appendix caused by the blockage of the lumen with a small, hard piece of stool, a foreign body or worms. Mucus backs up in the appendiceal lumen, causing bacteria that live inside the appendix to multiply. The infection has_symptom pain, in the upper abdomen initially and later in the lower abdomen, has_symptom nausea, has_symptom vomiting and has_symptom fever. (Human Disease Ontology, DOID_8337)

Genes (1):
- RET (ret proto-oncogene)

Link: http://www.omim.org/entry/171400
